OVCAR4-ovary
Homo sapiens, Enrichr library Achilles fitness

Set type: genes whose shRNA knockdown changes the fitness of a cancer cell line more than in other lines
Resource: http://www.broadinstitute.org/achilles

Fitness increased (38):
- ACR (acrosin)
- ADAM21 (ADAM metallopeptidase domain 21)
- B3GNT2 (UDP-GlcNAc:betaGal beta-1,3-N-acetylglucosaminyltransferase 2)
- CASP8 (caspase 8)
- CHRNA1 (cholinergic receptor nicotinic alpha 1 subunit)
- DCLRE1B (DNA cross-link repair 1B)
- DPF2 (double PHD fingers 2)
- DSCAML1 (DS cell adhesion molecule like 1)
- EED (embryonic ectoderm development)
- FKBP9P1 (FKBP prolyl isomerase 9 pseudogene 1)
- GPR143 (G protein-coupled receptor 143)
- HNRNPH3 (heterogeneous nuclear ribonucleoprotein H3)
- INSM2 (INSM transcriptional repressor 2)
- IRF6 (interferon regulatory factor 6)
- KCNA6 (potassium voltage-gated channel subfamily A member 6)
- LIMK2 (LIM domain kinase 2)
- NODAL (nodal growth differentiation factor)
- PPIL4 (peptidylprolyl isomerase like 4)
- PPP3CA (protein phosphatase 3 catalytic subunit alpha)
- RAB15 (RAB15, member RAS oncogene family)
- RAB17 (RAB17, member RAS oncogene family)
- RAPSN (receptor associated protein of the synapse)
- RIPK1 (receptor interacting serine/threonine kinase 1)
- RSAD1 (radical S-adenosyl methionine domain containing 1)
- SAFB (scaffold attachment factor B)
- SLC26A2 (solute carrier family 26 member 2)
- SLC37A1 (solute carrier family 37 member 1)
- SLC71A2 (solute carrier family 71 member 2)
- SMS (spermine synthase)
- SNTB2 (syntrophin beta 2)
- SRSF2 (serine and arginine rich splicing factor 2)
- TAF11 (TATA-box binding protein associated factor 11)
- TRIM24 (tripartite motif containing 24)
- UBA2 (ubiquitin like modifier activating enzyme 2)
- USP10 (ubiquitin specific peptidase 10)
- VPS28 (VPS28 subunit of ESCRT-I)
- WNT10B (Wnt family member 10B)
- ZNF568 (zinc finger protein 568)

Fitness decreased (84):
IARS2, PLXNA4, GPR65, ZNF497, POC1A, TAS2R45, HMGB1, SFSWAP, CTR9, SNRPF, ATP5F1D, AP2S1, HNF4G, RABIF, SNRNP27, POM121C, EPRS1, DUS1L, RUVBL1, ZNF200, CIB2, NDC1, ZCCHC9, TM9SF3, RPS12,
SPOCK3, POM121, NELFE, BCLAF1, ABCB5, DGCR2, PAX8, NAT8B, PABPN1, HES4, ANTXR2, RPAP1, ZP2, NUMB, UBQLN4, RAB31, EMSY, MED28, NCBP2, ABCA7, CPN1, OPN1MW, KRTAP23-1, COPA, NAPG,
PLSCR4, SMU1, COTL1, LOC731605, UTP4, MTREX, LEO1, SLITRK4, GH1, RARRES1, WDR18, OPN1MW2, FBXW7, CWC22, EIF2B4, DNAJA3, GPN3, HSPD1, MED30, PRPF3, NUP155, CRELD1, ING2, PSMD12, ACTL6A,
SRY, PSIP1, CLSTN2, TMPO, LUC7L2, SORCS3, EGR2, RNF168, LTB4R
